Set: FOSL1
Species: Homo sapiens
Database: Harmonizome dataset ENCODE Transcription Factor Targets
Description: FOS-like antigen 1. The Fos gene family consists of 4 members: FOS, FOSB, FOSL1, and FOSL2. These genes encode leucine zipper proteins that can dimerize with proteins of the JUN family, thereby forming the transcription factor complex AP-1. As such, the FOS proteins have been implicated as regulators of cell proliferation, differentiation, and transformation. Several transcript variants encoding different isoforms have been found for this gene. [provided by RefSeq, Jul 2014] (NCBI Entrez Gene Database, 8061)
Link: http://www.ncbi.nlm.nih.gov/gene/8061
Set type: transcription factor
Association: target gene-transcription factor associations by binding of transcription factor near transcription start site of gene
Measurement: transcription factor DNA-binding by ChIP-seq

Genes (2597):
PXYLP1 KHDC1L MIR139 PMS2 DENND5B TMEM221 SNORD42B PSAP PIP5K1P1 CISD2 ZNF165 WASF2 CCDC120 KPNA7 CIRBP SPG21 CALCOCO1 N4BP3 NME1 MGC45800 TUBGCP3 CAPN2 RBM25 MBNL1 RUNX1
SDC4 AP2B1 ATP6V1D PSTK UBE2H SNORA26 PKP4 UBXN10 KHDC1 MLLT11 SPATA24 FAM107B CTBP1-DT ZCCHC4 SACK1G VOPP1 PLEK2 MCM7 GTF2A1 BAX SELENOI SCX USP25 MIR769 SNORA17A
UNC5CL IKBKG SPPL3 SMARCA2 FTSJ3 CTTNBP2NL LINC00339 INTS1 ADPRS ADAMTSL4 KLF13 RNF115 NAE1 CYFIP1 CTNNAL1 MIR638 NFE2L2 CD109 DGCR6 LIMS1 DNM3OS MSMO1 SNORD114-19 ZBTB43 SLC39A10
PAQR3 UBL4A DIRC1 UPP1 GADD45B KCNC1 CAVIN3 ADSS1 TUBG2 ASAP1 ARHGAP5 TACO1 CST6 RAET1E NUAK1 MDK PTPRN MSH6 SOD1 DDX19A PGRMC2 EMP1 RARA SNAP29 RCC1
TGIF1 SLC50A1 DUSP1 SNHG1 CLDN6 BARD1 ZFP64 SPECC1 MIR4252 LRRC36 ACTC1 GALNT16 NARF DDX17 LOC286190 MOB1B CHRNA9 LOC100630918 ACSL1 MIR676 LOC100287042 KCNJ18 PGM2 HGSNAT ID4
GLT8D1 SMG6 MIAT ARFGAP1 SPRED2 AIF1L OGA APOBEC1 WDR74 CCNL1 BAALC MYO6 MIR1288 OIP5-AS1 EMP3 PCBP2 ZFAND6 LHX6 YWHAQ TMEM132A BACH2 ZNF646 H2BC17 SLC25A22 STT3B
DICER1 PLK1 UBE2F NEK8 GLT8D2 KDM6B PIM1 FBXL19-AS1 KCNN4 NLRP14 H2BC20P SLC35B1 SUN2 PDE4A KRT8 LOC100507557 PHF10 LY6K GNAQ ROCK1P1 GPR35 SLC35G2 ATL2 ARL11 CXADR
MIR4648 DRG1 SDE2 ZBTB24 MYEOV MIR4472-2 AAMP PUF60 IGFN1 ZNF697 THEM4 SMYD2 PLEKHG5 SNX14 ZBTB41 SH3BP2 CHCHD4 SPTSSA FSIP2 SSX2IP ARHGAP10 ADNP GOLPH3 WDR36 HSPB8
NGF DIPK1B RANBP17 SNORD96A ABCA12 GTPBP2 SLC66A1 ZNF778 SLC25A24 MIR3146 SHARPIN HNRNPA2B1 CUTA IBA57 MAGEF1 TTC39A BBS12 WRNIP1 ATP6V0E2 CDC45 ZNF93 MIR548AD PXMP2 PRLR ANXA1
ZNF235 CD63 ELF1 MISP RBM39 BAD RFESD KRT13 MIR3188 LINC01559 MTUS1 TRPC4AP KLRC3 ZSCAN22 PTEN ERRFI1 ERBB3 H3-3B CORO7 GTPBP3 TRA2B SMIM14 ASF1B ESCO1 ANXA3
TNFRSF12A FAM13B PTPN11 SH3BP5 HECTD3 LTF CDK5RAP3 CLN5 ITGA2 DHRS3 UBALD1 LOC100288181 SPEN SAMD14 BNIP3 GARRE1 SLC25A25 TUBB3 CPSF1 RBM27 SRRM3 PPP6R3 MIR194-1 BHLHE40 THEM6
LINC00862 CPXM2 H2AC16 SGMS2 ASPNAT SQLE PSMA5 WDTC1 DAPK3 H2AC4 MIR1207 BORCS7-ASMT IL1RAPL1 GAB2 IL4 B4GALT4 TNFAIP1 LPXN ST7-OT4 LRRC56 ZNF649 ARRDC1-AS1 DDIT4 FUT2BP MIR132
MTRES1 MKS1 TMBIM1 TNFAIP3 LINC01546 MIR4645 TRIB1 SH3GL1 LOC644189 PLA2G4D GPR4 MARCHF8 WDR17 FGF9 MNT MAP2K3 PXT1 LRP10 CYP3A5 FCRLB MIR4729 RBMXL1 HOXC4 ZBTB7A TSLIG1
REEP5 TMEM50B SLC9A5 SPCS1 CLIC3 SLC39A3 NPTN PBDC1 PNRC2 SNORA33 SREBF2 TUFT1 STAT5B SFN HINT3 STARD10 PRUNE2 GPR61 MIR3148 DKFZP434J0226 CA3 SPINT1 LOC100505782 DIPK1A GPR157
LIG3 MARCHF11 DLG1 CASC3 BFAR SRRM1 ZNF148 MKNK2 RAB7A ARHGAP44 RHOT2 ELP3 TLN2 COL7A1 TSSK6 ATF4 CBX2 STMN3 DDB2 PEX11B NAIF1 POLD4 SH2D3A NDUFS7 MYH16
MIR636 YPEL3 DNLZ KLKP1 ARHGEF12 GPATCH2L SIAH1 STK35 POLR1F OTOP2 ADRM1 RBM7 KRTCAP3 KRT86 SDHAF3 IQCN SPAST TRAF3IP2 TMEM43 FBXL20 AMZ2 ELMOD3 DNAJC13 DHX32 STX3
XXYLT1 MACROH2A2 KCTD15 SNORD83A MTMR9LP SNORD55 GPR39 LCMT1 KLF10 MDC1 TRMT61B ATAD2 SERTAD1 DNAJB12 STOML1 SGPP2 SNORD22 MMAA H2BC5 CTNNA1 CRLF2 C1orf226 KLK9 ANKRD22 TASOR2
SOX12 CD68 MTMR7 SNORD26 PDHX TET3 MAP3K2 SNX1 MIR591 PSTPIP2 HPCA CHEK2 SNORA64 KCTD20 TNC GET4 ISOC1 TUBB1 RNF138 CNGB3 SSBP3 SEH1L DOLK NTNG1 FRAT2
GUSB MAP7D1 MAD2L2 FUT9 TMEM184A KIAA0232 CA11 MBOAT7 ABCA15P CASKIN2 CPEB2 LOC100507501 S100A2 PFN2 SETD1A AKAP1 SNORD38A OCIAD2 STK10 KRTAP1-4 MARCHF4 GPR149 H4C5 MRPL40 MIR569
NSMAF PAX6 PDCD1LG2 LOC100272217 ZNF219 IFT20 PCYT2 SLC26A6 LOC728175 PPP5C IRF7 TSR3 ANO8 TRABD MAFG MNX1 CRY1 SYT17 KBTBD4 RNU11 SYP CCDC50 BABAM1 PAX6-AS1 DUSP3
TSPAN15 H3C12 CCND3 AUTS2 SNORD1A RBM28 OPN3 EVI2A C1orf159 STAG1 SPNS1 CARS1 LASP1 INHA SEPT5-GP1BB ANKLE2 ZNF526 FAHD1 NRF1 GTPBP4 KRT18 MAFG-AS1 GPR87 ACADS VCL
USP9X LCORL MIR561 ENAH JPT2 HNRNPAB FOXO3 ABHD2 NIM1K LMNA INTU MYLIP RDH13 FKBP8 RP9 GRIK4 CNTNAP2 TENT5B FTL CDC42SE2 MIR4651 SAT1 DOCK7 EPC2 DCAF11
MICAL2 MIR3926-1 NEBL SMAD5-AS1 POFUT1 ATG9B ZNF174 RAB30 ADAT1 DAGLA VTRNA1-1 IL6R PEX6 CRTAP ZNF214 TRIM5 SIX5 IL1R1 ABHD13 PTPN9 ARFGAP3 FOXC2 ST7-AS1 WIPI2 LONP1
ZNF276 SMPD4 RTN4 TRIM8 TSPAN4 NEURL2 SLC7A1 ALDH3A2 CBLC HRAS ST6GALNAC6 RAB5IF MRPL44 MIR4301 H2AC13 CAP2 PCSK5 PRSS50 LIN7A ADAM12 C9orf40 CDKN2D AP5Z1 PIP5K1C KEAP1
MAN1B1 IGF2BP3 GPR183 MIR3648-1 CHAF1B ITGB7 BSN MAN2A2 PDZD9 TFG ADISSP MYO18A RAD54L2 RPS8 ILRUN DENND4A NKAIN2 PAFAH1B2 USP31 ANKRD30BL MCC HINT1 TRIM47 LOC727710 NR1D1
BORCS7 BCR RFX1 OGT CENPBD1P TNNI3 ACMSD LGR5 ARL4A CLDN9 RPL26 TES TMEM201 FAM131A MIR100 ECPAS CACNG7 SHC3 HOXC6 FAM20B MYO9B MYL6B DDX20 MIR4449 MTMR4
PAM STX1A EEF1A2 EWSR1 AGTRAP PKN1 GBP2 QRFP ZFR2 SERPINI1 CRK FOSL1 TMEM179B PPP3CC ELF4 DHRS2 MPHOSPH6 IFI44L HS3ST3B1 RANBP3 GTF3A PRDM10 MIR3193 KLHL22 RANBP6
DUS4L RLF MED15 RTBDN TMEM65 ZNF3 DEDD POLDIP3 SLC25A10 FAM221A KLLN GJB4 TJP3 INSIG1 KRT1 DAPP1 LOC440028 NCKAP1 MIR3654 NFX1 TXNDC2 EVI2B UBN1 APPL1 CCDC12
TIAM1 ZMYND19 SDK1 TRAM1 AQP8 TMPRSS11D ZBTB7B CLCN6 RCAN1 SERPINA3 PAXX MLLT1 KLHL40 ANKHD1 GLI3 PTP4A2 DNMT3A MIR1538 SLC36A4 CDK4 RABL6 CLRN1 ECH1 LOC728743 SLC39A13
TACC2 LYRM4 PIERCE1 MPP4 MIR4653 H1-2 CAV2 DLX4 MYG1 PTPN22 RFC1 WDR81 AMOTL1 GGN PLEKHO1 SMCO4 ELAVL3 ZC3H10 TWF2 DCX UCKL1 SNX22 COPS6 HEPH SHLD2
SP2 FKBP14 ID1 KLHL12 MIR663A FOXRED2 NFKBIL1 WRAP53 NEU1 ZNF10 ST3GAL5 DIAPH1 ZNF280A FASTK CAMTA1 FOXN3 LOC100128288 MAZ PRKAR1B NOC3L HNRNPF ARL16 TMPPE CKS1B KIAA0513
LGALS1 GRK4 KIF20B LINC00235 ZFHX3 CARHSP1 C11orf71 MIR4799 MIR17HG ZNF579 ZNF771 MIR4289 OGFOD3 DYNC1LI2 CENPS LINC00184 PTPA MEPE ECD ANP32B ARID3B KCTD6 MIR21 ENO1-AS1 CRAT
BCKDHA SRSF6 LRRC8E CTSA NUDT9 PPP1R15B HEXA C19orf33 HOXC5 SACK1A DNAJC11 TRIM58 PABPC4 CCT6A2P RPS6KA4 ZBTB40 TCAP SCARNA16 RAB24 KATNB1 SGK2 UBOX5 PRR7 MCM4 DEMA1
DBN1 CHMP4B PLAUR NFAT5 FMNL1 LINC02870 PDLIM7 SRXN1 WASHC2A AP4M1 ANKRD1 SNORA17B CDK9 TFAP2A NDRG1 DRAP1 MST1P2 APOLD1 SPHK1 TENT4A CABIN1 H1-5 MYO5A ZNF702P PSMD14
DYSF CAPN1 PMF1-BGLAP LSMEM1 H1-4 CLK2 CNTD1 CBX3 UBA3 CD3G USP3 FAM171A2 B3GALT4 DYNLT4 CARD16 RNF10 PIGC GADD45A BEND6 COA3 HEXB DCTN2 EZR MIR155 ARHGAP5-AS1
CNTN1 RABGGTA KMT5C PATZ1 TBK1 PARP4 SLC25A28 MALAT1 ZNF335 ADRA2B RNF213 BLOC1S1 OTX1 FAM167A UTS2B TMEM11 GTF2IRD1 CEP43 SPRY4 DRAXIN CNR2 NOTCH3 YPEL1 MIR3190 ACSL3
POLR1D LOC100132215 SLC66A2 WSB1 SEC14L1 STRBP RPRD1A PIAS4 SPTBN5 MIR3175 KCTD11 CARD6 APBA3 ADGRA1 LRP11 GPRC5C CHLSN MIR22HG INTS14 FAM91A1 LPCAT3 TSEN34 UBXN4 MMP19 SLC38A2
MPND CCDC197 METTL21A REEP6 HKDC1 FRG1BP ZNF827 PEX10 CDK12 ZNF76 GYPC THOC6 ITGAX ALKBH8 ODAD1 ARVCF PDLIM2 RAD23A FAM86EP GIT1 GTPBP1 SNORD25 MIR375 FTH1 RIMKLA
PLD6 MIR3926-2 NCBP3 RBP1 TADA1 FYB1 HMGN4 ZNF184 TTC9B GON7 JOSD1 SLC5A11 HNRNPLL MOB3C MIR4715 H1-3 HTR1B LINC00114 MIR4690 UBE2L3 MUSTN1 ARF6 HAUS8 CHRNB4 EPS15
ARRDC4 AP2M1 VIM CD3D FAM86DP SRGN GLYR1 MATCAP2 FBLIM1 H4C3 HDLBP NYAP1 USP38 MBLAC2 TMEM144 SNORA2B MFSD2B TANK GSDMC ST6GALNAC4 SLC4A11 NECAB3 TIGD5 ABCB6 PGPEP1
HBA1 CS ATF3 PRMT3 ADGRA2 SULT6B1 IMMT BLOC1S1-RDH5 FANCG HSPB6 EFNA1 TRAPPC12 BCL9L LINC00520 NUP62 RBBP6 ST6GALNAC5 HTR5A IRF2 TMTC4 MT2A RAB13 LOC100289230 RHCG LINC01011
PLAGL2 KLC1 GNG5 MIR3165 JUND RNF39 HPS4 GLUD1 SNORD46 MEIS3 MBLAC1 UROD SNORD114-20 POLR2L SIRPB2 ZNF268 MCRIP1 LOC100507373 SPRR1A SRPX2 ODAPH WSCD1 FGF22 ZNF33B TBC1D9B
MYBL1 SMPD2 NT5C2 MAD2L1BP THOC1 ADORA3 LOC100287036 SLC30A1 PKNOX1 BTBD10 MIR4492 AHI1-DT FASTKD5 ZBED2 IL15RA GNAZ EPM2A SNORA10 LAMB3 DNAJB4 MROH6 CSTF1 CDC42SE1 STRIP2 KBTBD6
NEK6 FAM3C SGCZ MGST3 PRSS22 MTHFR ROCK2 SLC7A2 SACM1L KANSL2 ARF1 AFF1 ERCC1 ZNF562 TIMP1 STAT6 TM4SF4 ZC3H7B RIN2 BUD31 ERMARD C19orf48P SSC5D RGS6 B3GALNT2
PPIA EEF1DP3 ANAPC4 LTBP3 MSANTD4 TPRG1L P2RX6 MPV17 GARIN1B PLXNC1 GNPDA1 CREG2 LOC344967 YIF1B CTSB EIF5 SLC44A1 DAGLB PPP1R13L MICALL2 DDX3X LONRF3 TMPRSS11F SMAD5 NAA16
CRCP CAPNS1 LGALS12 PTPN21 NBEAL1 GARIN2 RHBDF1 H2AC11 LOC100506083 ARHGAP29 GAK VPS9D1 BACH1 FLJ36777 ZBTB47 MAML2 C7orf25 SLC45A4 THAP12 ZNF180 HM13 ADNP2 BANP TOMM34 ZFAND3
GBP3 IFRD1 THAP4 NFATC2 TKFC CHI3L2 PRPH2 STAG2 VAMP5 TM4SF19-DYNLT2B KDM4C CIZ1 SSH2 MAPK13 HSPE1 MFN2 EXOC3L1 MIR3202-2 DNAAF5 RPTOR EFCAB13 MIR19A MRGPRE FAF2 ZNF620
MIR210 UQCR11 XPO5 BCL2L15 EPOR NDUFA5 COTL1 OR7G3 KIF13B PCGF1 SLC6A19 COQ10B KLHL21 UFL1 PPOX EP400 DIRAS1 MYRIP RSPH3 AAMDC EPHA3 GLRX2 RHOQ ATP9A ASXL1
MTMR2 RCOR1 ZNF669 MIR129-1 GADD45G PI4KA HTR7 TSPO LOC646903 DMBX1 LRP12 MIR1915 SNORD27 RANBP1 PDS5A HDGF KCNH1 KMT2A DNPH1 AP2A2 CMC2 DTNB P2RY13 SOCS5 BAG3
DARS1 MARK1 ZNF510 NUS1 AP5M1 HELZ UBE2D3 PALD1 COL1A2 MAGIX PPP2R5B MIR557 YPEL4 MIR1293 ANGPT1 LGALS3 RUNX3 AKAP11 PUS7 NDUFA11 HBQ1 LYPD1 PRECSIT ZNF274 SEC24B
SLK GAREM1 MCL1 CXCL8 HES4 FAAH2 ANKRD19P HSPE1-MOB4 RPL24 LINC01555 RCN1 AIRIM BARHL1 SREK1 REXO2 RPS6KA1 PMS1 KIAA1328 BICRA POLR1E PPP1R15A TRPM7 CROCC ZFP91 LMNB2
FAU GNA12 ITPKC PRDX1 HNRNPUL1 VMA12 LIMK1 IPPK TPK1 ZSCAN32 ABTB1 RAB6B TRIM56 CCDC59 TMEM14A DPY19L4 SH3D19 MIR210HG LINC00460 CCDC121 HAGH ITGA5 MXI1 PSEN2 RETSAT
CEBPA CXorf65 PRPF40A COX5A HECA HSPA4L MRPS6 C21orf58 TSPOAP1 UFD1 CLTC OSGIN1 IL31RA LAPTM5 ABLIM1 CD247 CALM1 TOR4A USP12 LATS1 BRWD1 PTPN1 ARL6IP6 SH3BGRL3 S1PR4
MAP3K1 SLC38A7 RBBP4 SLC3A2 PADI4 EXOC5 TPD52L2 FIZ1 ZNF764 LINC00242 CTNNB1 PRKDC LNX1 ZNF512B TRIM37 SLC35D2 CHRM4 ARID3A CCDC47 SHC1 SMIM13 ARL6IP4 EOLA2 CA13 MAT2A
POFUT3 MIR2861 FGF20 TMEM200A ZYX RHBDD3 COL5A3 SCAMP2 H3C2 SLC25A33 H2BC7 MIR3202-1 BCL7A RNF182 TAF4B GAMT CDKN2AIP YDJC PDAP1 CALM3 RUFY2 TP53 RASL10B SUPT3H TMEM222
RAB36 H2AX ATP2A2 HRH1 NDUFB10 TNFRSF1B SPRED3 XPO7 SCN4A SHTN1 CCRL2 PET117 MAPK3 TLCD1 MIR583 MIR4503 ARHGAP17 LOC100129148 KCNH6 GMDS PERP SNORD114-26 NDUFC1 DST KBTBD8
PSME4 PLEKHG4 SBK3 LINC03042 AIMP2 COL6A1 POLG MAF1 SLC35A2 ST7 SH2D5 SEM1 CLDN16 GOLGA1 HERPUD1 PALS2 BHLHA15 LRRC59 FUNDC2 ENTPD2 TSPAN5 SCAF1 SH2D1B APIP TRIP6
HBEGF LOC153684 BBC3 STX16 TNFRSF18 RSF1 SNRNP70 SH3BP4 ORAI2 SLC36A2 KRT80 LAMP1 PRSS42P VMAC GPHRA AURKAIP1 TKT ARL1 ELOVL6 NEK2 FHOD1 MACC1 TBCE LNX2 SNX13
PINK1 ELAVL1 SIAH2 KRT19 ITPRIP LOC100507656 GNPTG SIRT5 MIR4505 SCAP SLC75A1 LEKR1 PHF19 PLEKHA2 LYPLA2 RNF34 CABLES2 SYNGR2 USH1G MTMR12 SLC37A3 DBT MIR4282 TESMIN DDI2
TP53INP2 MPP2 TCEANC POLR3C CLU C9orf43 ZC3H12D ANTXR2 GUCY2GP LOC554223 DSC2 NUP188 C1orf21 DNM1 NDUFS3 FAM184A AEN SHC4 RAB5B CRLF3 TATDN3 HGS CELA1 PLK4 SUGP1
BFSP1 ZFP91-CNTF H2AC8 KRTAP4-9 RAPGEF3 SMG9 SLTM FADD NR2C2 ACTB GDPGP1 HS1BP3 TCIRG1 HOMER3 PXK FER1L4 PDCD10 SCARNA27 IER3 TM9SF3 MIPEP WNK1 TMEM205 KSR1 ZC3H4
STX16-NPEPL1 ATXN7L2 SIPA1 DYNC2I1 ENO1 KLHL5 TRMT2A SKIL EIF2B4 SUMF2 PTPRK CHST11 ORMDL1 BMAL2 SGMS1 WBP4 FAM124B COX16 SNORD114-28 HNRNPH1 DHRS13 SNHG20 FPR1 NAGPA LOC729506
LOC100506746 HIRA MFGE8 KCNMB3 USP43 COBL PSAT1 HES7 TAF8 ELL JMY GDPD4 BAK1 FBXO36 ZNF826P ESD FCHSD2 TALDO1 SLC49A3 ENO2 DNAJB1 APOM ZNF674 SEPTIN1 LSM14B
WDR59 KRT79 TCEA1 UBE2E3 SNORD114-17 AKR1B1 GJD3 KDM5C SLC35B2 PRAG1 SNORD28 MGAT5B EEF1A1 IL4I1 SNORD114-23 CROCCP3 TMEM102 LRRC32 RPN2 BMP2K MAB21L4 CLVS1 UGDH TIMM10B CYP51A1
TRIP13 SNUPN ZNF706 ATP1A1-AS1 DEFB134 SF3A2 SPMIP8 PPP1R27 NT5DC3 CNTROB LOC728084 CRYBB2P1 SRP68 XKRX MYBL2 COG5 ZCCHC2 MELTF SAPCD2 LOC100131496 HOXC10 SNORA14A VEZF1 MIR4649 MIR4738
DENND1B RASIP1 TMEM116 CTCF PKP3 VDR CITED2 HMOX2 CGRRF1 ITGB2 MIF4GD ZNF598 MAL2 SLC25A19 TNFSF18 CGB1 EML4 DANCR GP1BB EGR1 CLDN7 KYAT3 YTHDF3 FBXL15 PUM1
TNFRSF13C TOMM22 PCIF1 SERINC5 PPBPP2 MGRN1 SFR1 CC2D1B KCTD19 TM9SF4 GSK3B ACADVL TRAPPC9 POLR1G TBC1D20 BCAR1 H3C10 MIR4519 GTSF1 SLC9A8 SPMIP3 VAT1 HSD3BP4 PRDM10-DT BNIP2
SPIRE2 SCRIB PEAR1 KIRREL2 SLC25A3 MIR18A RELT MDH1B CTTN KRTAP21-3 AAK1 RRM2 JUP RPL41 NOCT ME2 IDH3A CD151 ADGRF3 SCRN1 F2R CRABP2 TMCC3 EIPR1 UNC5B
DRC8 CHEK1 AQP3 ANKHD1-EIF4EBP3 PYY ULK1 FZD1 TANGO2 SBK1 MIR4439 CRKL KRT5 GYG1 SPRR1B NAA10 INAFM1 GPR3 BTBD19 HIPK3 P3H3 ZNF497 PHLDA2 MIR4257 SPAG9 LAMTOR5
FZR1 SNORD114-30 SLC6A5 RABL2B VTRNA1-2 CCDC148 PDE7A AHI1 H2AC17 MIR17 TMEM35A TFE3 DLG4 MIR30B ALDH18A1 RRAS ESYT2 DNMBP TOP3B ERP29 MICALL1 PSMD9 PEX5L ABCB8 GLRX3
FAM227B ATG10 ZNF18 PSMD4 PARN GPN1 CHAMP1 TMEM170B NDRG2 TSLIG3C ERLIN2 ZNF524 MZT2B PFN1 TBC1D5 RELA GARS1 UBE2D1 SPATA12 ENTHD1 CSRNP1 H2AC25 SCT DICER1-AS1 LIG4
PRKCQ C11orf68 LOC100507346 VPS33A SAXO2 CIB1 ATF5 VPS28 WWC1 ABCG1 ZBTB2 CREB5 MIR1260B SLC19A1 PPIL6 COL16A1 SNORD114-27 PRR13 PSMC5 SLC6A6 NEDD1 ZMYND10 KRTAP2-4 PDIA4 TMEM167B
ARHGAP12 AOX1 REV1 ARAP2 IGFBP6 FAP SCN9A AKR7A2 LRRC71 PSMC6 HSCB MAGI1 NAA15 SCEL PRDM4 DCK IMPDH2 FAM241B CAVIN1 MAOB SS18 H4C2 HNRNPU SACS TDP1
ZKSCAN1 GPR137 CENPN CRBN LIPG SNHG7 MIR193A LOC648987 GABPB1 GSE1 RANGAP1 ALYREF TPP1 S100A10 PGM2L1 TUBA1C HES1 SNX17 SLC9A1 BLNK XKR7 C5AR2 PCSK1 MIR30A AFG3L1P
PCCA TCP11L2 GLB1 UTP4 PGS1 STK4 ASB5 SCML2 POLDIP2 SNORD114-29 STAP2 RIPK4 TPTEP1 TAGLN2 C1orf35 GPBP1 DSCR9 MIR3939 SH3RF2 BCL2L1 CEP131 ARHGEF25 ANXA11 EIF2B5 FOSB
TMEM87B PRNP SYNRG KDM5B SLC26A4 PROKR1 MIR22 YAP1 ZNF233 STK40 METTL25 PLCE1 LRRC37A3 SLC25A42 SNX16 MED28 DENND6B NDUFA13 PLXNB3 P3H4 TLR4 CCT4 AURKA SPEN-AS1 FXYD2
PINX1 USP49 WASH2P ANKRD55 MAU2 ENO3 AOPEP TM4SF19 SNORA60 KLF6 CAMSAP1 DNAJB2 TRNT1 VNN1 SLC12A5 TAFAZZIN FIMP1 BRD3 FOSL2 HABP2 LINC00239 HJURP MMP10 KBTBD7 PADI3
C10orf95 H4C9 ISM1 DYNC1I2 CBX6 TRAF4 MIR212 PNKD SYTL3 IQCF1 LDAH PLEKHJ1 MRPL23 MIR1208 RCE1 ZFP69B NAGS SNORD139 SFT2D3 PCMT1 FAM222A EGR2 PILRB TTLL12 BSN-DT
SERPINH1 XPO6 C11orf21 MAST1 ARL8B ACTL6B RNU12 H4C16 P4HTM LINC00273 TFPI ZNF397 MDM2 N4BP2 ACOT9 UBR7 SEPTIN2 TBC1D15 GABPB1-IT1 LOC148696 LOC100507377 RPL23A NDC1 VASP CPA4
WDR37 PLD1 ANXA2 GPX4 ZNF205 CANT1 MALT1 MMP1 GFER GBE1 AHNAK2 MRPS11 GLI1 WIPF3 MFAP2 ROBO1 ISOC2 WIPI1 SLFN12 BCL3 CFLAR ADAM17 MIR4747 MIR549A MROH8
TMEM53 ACTR1B EIF4G2 DVL2 MIR2277 CCDC70 RETREG2 HDAC7 CPNE8 SNAR-G1 PCOTH MRPL46 SACK1D MRPS16 CFAP97D1 ARID5B EIF1B PURB TMEM237 B4GALT5 DUSP28 TSPAN12 PLEKHA8 MSRB1 CTBP1
TMEM160 RNF217 SLC25A37 HRCT1 PRRT1 TRPV3 ZNF623 MT1E CAPN15 RNF19A TSPAN32 SNORD114-31 SLC6A8 DMTF1 DUSP14 EPCAM PMF1 GALE SLC41A1 ADIPOR1 PPP1R14B RPS6KC1 MAST2 ANAPC11 AGK
FBXO42 EIF4E RBBP8NL ABCD3 ANKRD53 SNORD114-24 CEP85L TRIM65 SSR4P1 MIR4692 HEXD ZSCAN31 TSEN54 CLK4 LDB3 SSNA1 EMC3 KDM3A RBMS2 HSP90AB1 SNPH TRIP12 HCFC1R1 OSBPL2 DCAF10
TBCA PLA2G2E H2BC26 LOXL1 NNMT EIF3I CFAP221 PHF1 PROCA1 GRSF1 FASTKD2 CPLANE2 ANO4 TCN1 KLHL41 ZNF341 TPGS2 LSR RP1L1 ITIH4 LOC100505795 HSPA13 DENR AUNIP CORO7-PAM16
MYLK GRIA2 KAT5 SLC20A1 APOBEC3B ASB1 CAPG SLC22A4 SAYSD1 ATG2A GIPR TRAPPC1 FNBP4 CIC PLIN3 RNF126 NAXD PI16 USP6NL UNK PTCH2 CLCF1 PPP1R9B DEFB135 RPAP3
MXRA7 MFSD11 MAPRE3 ATP6V0D1 SKP1 TMEM234 NOP14-AS1 TMEM245 PPP6R1 SMIM3 FCSK PTGR1 MEX3B SPINK13 PNPLA8 ZC3H18 PRPF39 PLEKHB2 MIR4774 EIF2S1 ATP6V1C1 H2AC15 RAD18 DYNLT2 PCNX2
INSM2 NAPSA FLACC1 RFTN2 TMEM175 SARAF ASPN BRWD1-AS1 SAMD10 MRPL54 SRCIN1 NOXA1 SNORD38B MIEF2 NPLOC4 AIM2 HPD NAPA MAFA VWA5A PSMG3 NAP1L4 MMRN2 ARMH3 PMS2P1
POLH MIR3960 HK2 SNRPA1 COQ8B UBE2F-SCLY RAB34 PHF12 H2AC14 PTS SLC35E4 XPO4 TUBB6 WDR86 SLC7A5P2 SNORD114-22 C5orf24 GDE1 MRPL49 FURIN EPN3 LOC100505549 CSNK1G2 OSTM1 LINC02167
MYRF-AS1 ATP6V1G2 C12orf57 MIR3198-2 KDSR HSPD1 NOS3 PROSER3 MIR618 AHNAK PIANP LBX2 PLK2 SCN1B DDIT3 BCL2L11 MIR3646 TINF2 AGPAT4 RUFY3 NFXL1 VPS11 PITHD1 YTHDF2 FMNL3
C8orf58 UBC DMXL1 DMPK DYRK1A FOXJ3 POLL PPP3CA-DT MINDY2 U2AF1 SLC51B PCED1B SYN1 C19orf12 CCN1 AFF4 HEXA-AS1 EEF1E1 MRPL39 E2F4 DTWD1 DDX60L SPATC1L SNORD114-18 SNX29
SNORD31 ANKMY1 MIR1976 TXLNB EXOSC5 PITPNC1 NCEH1 AKAP8 RIF1 OSGIN2 DDX42 TRIM25 SNCG H2BC15 DCAF1 EPS8L2 MANSC4 GCLM MIR215 MIR936 MIR181B2 NXT2 TUBB4B XK FBXO5
CENPS-CORT EHMT1 KDM2B OBSL1 INKA2 DRD1 TOR1AIP2 GPC1 SERTAD4 SYTL1 NOP14 EEFSEC GPAT4 MIR663B LAMC2 TMC8 DLEU2 NOLC1 GPHRB RAB5A ANP32E PTPRS MIR3687-1 NIBAN2 MYBPHL
COL19A1 BLTP3B MIR142 QARS CAV1 CLIC2 TMEM185B PAXIP1 TFIP11 CPEB1 SLC5A3 C8orf74 WASH3P RAP1B CMKLR1 MBD2 EFCAB11 SLC45A3 DVL3 NRK ADGRF2P HIBADH ATP5F1D ATR CDS1
SERTAD4-AS1 IRF2BP2 SERPINB8 HMGA1 EFL1 SP140L LRRC8B ARL14 A4GALT ELL2 ENSA FNIP1 PHF21A THUMPD1 CHTF8 SLEAR DPCD ATXN1 SPDYC CCDC159 LTBP4 LAMC1 SLC35E3 SDSL MIR4713
RANBP9 NBPF1 SNORD114-21 ATF6 ZNF200 COQ8A SLC25A45 GPAT3 PSD GABARAP NMRAL1 RILP SPAG7 POGLUT3 MIR718 ADAMTSL2 CLRN1-AS1 SPRING1 GLIPR1L2 DGCR6L RIN1 DDB1 SNX19 TPM2 TSPO2
RBPJ ACSF3 CEP55 CAPRIN2 IL20RB DOT1L ZDHHC2 NEAT1 RNFT2 BUD13 PLIN2 SCOC TGFB1I1 HASPIN MIR4756 C4orf51 JAK2 FKBP10 QTMAN MCOLN1 H2BC11 DNAJC5B PTPRE ATP8B3 CORO6
MIR942 LOC647323 FARS2 SNORD29 ZNF227 OC90 CPNE2 LOC100506801 TLR6 IFI16 PAEP MIDN MTCH2 SNHG3 RARG CIAO2A MIR4276 CNPPD1 ELMOD2 NEURL1 ZC3H14 SRR COG2 PLEKHN1 GRAMD4
CDC42BPG ANKRD40 SEPTIN7 DVL1 AP2S1 EEF1D PTPRCAP MFSD12 NME1-NME2 PLS3 JCAD CCN4 MYDGF RESF1 ZNF668 ZNF316 PDPK1 GORASP2 RCBTB1 SPRR2A DXO MIRLET7A2 REPIN1 SCAF8 FLJ42351
TUT4 SYT7 ZFTA CBLL1 OSBPL7 POR CACNB4 BRD9 LYSMD3 CCR7 SPATA2 IRAK1 GABARAPL1 ANAPC2 RNF43 H2BC8 MEIOB C8G TRMO SNORD1B SRSF2 SLC33A1 XPOT OMD OTOS
MIR3973 POLR3G VPS35L FIBCD1 POLE GJB3 PIK3IP1 TUBA1B KAT6A ARFIP2 NR4A3 RSPO2 BLVRB CD2BP2 CELSR3 LOC644961 CCDC32 TNNC2 DGCR8 ATG4B ARC AZIN1 MIR4468 KDELR2 FUBP3
SLC26A2 F3 MIR3191 EIF3J SRRD ZNF512 MTMR11 DSTYK MIR486-1 UCN2 SLC25A6 SLC2A12 OLR1 LRP1 ANLN SRI MRPL20 BCAS2 PTPRVP ARHGEF10L ST3GAL3 MSANTD3 CENATAC TESC ZBTB34
NFATC3 GSTO1 RMC1 ASB9 VSIR TNFRSF9 POLE3 FLNC ST7-AS2 RDH12 MIR4258 TEX10 ECM1 PTPRH PCGF6 TCF12 CNPY3 SLC67A1 PLA2G4F SNAI3 ST3GAL4 EEF1E1-BLOC1S5 BLTP2 NSL1 KRTAP1-5
MAGEB2 PVR SLC25A23 SCFD1 SYNDIG1 MRPS2 MIR4462 PDIK1L SEC24B-AS1 DIXDC1 ZNF789 ANGEL1 TOB1 PCNT FBXW5 RNH1 VGF PIMREG EXD3 SRF IMMP2L ANKRD37 CCDC171 FADS3 CALB2
MIR1915HG ISG20 LOC100499194 NUDT3 ADAMTS3 CCDC63 ELOVL7 PNMT CDCA7L RTL6 LOC145783 LGALS2 RAF1 DACT3 DEK SUPT4H1 FAM174C ZNF516 BCL9 DNM2 GIMAP5 ADARB1
